Organism: Homo sapiens
Source: ChEA3 tissue library, cervix
Content: genes co-expressed with the factor in samples of this tissue

Co-expressed genes (300):
RHOT1P1 AC018641.7 TMEM221 TMPRSS3 POM121 PSCA CCN5 CLU POM121C TMPRSS15 DEPDC7 NXPE2 CPNE7 SRMS C8orf58 ABCC3 SOWAHC OPTC PDE2A NKAIN4 MT4 FOLR1 RUSF1 GDA SIM2
OSBP2 GAGE12B RPS4XP3 NTS RPS28P7 ACE2 ABCG1 ANKRD30A C13orf42 RP11-25I15.1 MYO1G ALAS2 SLC6A8 GPRC5A PTPRH PEX6 CPLX4 ANKK1 TEKTIP1 CELA3B ANKRD33B NUS1P1 CTD-2012J19.2 UBASH3A GUSB
KLK1 UROC1 LOXL2 IZUMO4 RP11-66N11.6 COL4A6 CGA ITPR3 SLC19A1 PLA2G12AP1 TPSP2 ADSS1 SYVN1 LRRK1 GRB10 CA9 HLA-U KIAA0319 ADARB1 HHLA1 SYDE1 C1orf226 CRTC1 SLCO4A1 SCNN1D
SBK3 TRIM25 GAA ASPDH ZNF395 CFB KCNK15 MAFK SLC5A11 CPNE9 OR8G5 RP11-565P22.6 PEX10 RP11-84C10.1 BP-2168N6.1 RP11-574K11.27 AGPAT2 PGLS TMEM164 TM4SF1 TBC1D3L PRSS36 RP11-242D8.3 FOXC1 FXYD4
FHL3 PAQR5 NBPF4 RP11-347C12.12 RP11-572P18.1 WIZ PRSS21 KCNH5 AC005943.2 AP001052.1 EGLN3 GRAMD1B WASH7P CTC-756D1.1 IGLJCOR18 GRB7 ADCY7 CACNG6 AL135787.1 PIGT AC006449.1 AC006449.2 IPO4 TRIM74 LUZP6
APEX2 RP11-229P13.27 RHPN2 HYI FOXF2 AC004057.1 MMP23B RP11-545J16.1 TRIM29 PFKFB4 AL109927.1 CYP2W1 NOXA1 RP4-800G7.1 SLC38A5 SLPI BANF1P2 GALE ALX1 IRGC KDM3A WFDC10B MSLN PPP6R1 UPF1
BMP6 SEZ6L2 RP11-277P12.6 PTPRR IGFBP3 HCG4B RP11-219G17.6 ATXN1L DHRS7C PHKA1 SLC34A3 GABRP RP11-551L14.7 POLD1 EVPLL KRT10 ACTMAP GYS1 MAGEA8 GLP2R SPATA25 AKAP12 BHLHE40 ANKRD34A FAM90A25P
SNX25P1 GNMT TNNT1 GIT1 PRKCA CCAR2 IER3 AC017104.4 STC2 PNCK MED12 RP11-540B6.3 NTSR2 RNF224 PRR35 RP11-561C5.4 CYSRT1 MRGPRD EIF1P4 VEGFA IL33R MST1R MUC1 RBM14 CCDC187
UNC13D SF1 RPS2P5 AC234582.2 LTBP4 ALDOA UBE2S GTPBP3 ADGRE5 CP RASGEF1C PRDX3P3 MED14 MYC BOLA3P2 RP5-1087E8.2 MYPN RELA KLF5 TMEM45B NCKIPSD RP11-494O16.3 GRK1 RPL28 AC110602.1
MB RPS2 CALB1 B4GALT7 ATXN2L ARRDC2 SLC16A8 EDC3 EDC4 PTPRF RPL29P33 CAP2P1 RP11-396M11.1 STXBP2 TMEM184A OR8D1 GSG1L2 CD55 SNX33 SLC9A3 AC005154.8 MTND4P9 ZDHHC9 RASIP1 AC068831.11
TUFT1 RPS12P31 AC234582.1 FAHD2P1 RCOR2 RPL13AP20 IRAK1 RP11-287D1.3 DHX37 CTD-2318O12.1 RPL12 CARD6 RP11-22B23.2 NFATC2IP NOL3 PRSS41 NRADDP MACROD1 LINC01556 CC2D1A AC016577.1 NXF1 ELF3 RPL22P19 ENO2
EEF2 CST4 CLDN9 KIF21B KRT16P1 BAIAP3 CTD-2218G20.1 DLGAP3 NRG4 CDCA7L EEFSEC INPPL1 CXCR4 SLC44A3-AS1 ZNF497 PRKCG C3 NODAL BCAN UBQLN4 IMPDH2 RFWD3 APOC3 RP11-798K23.3 SLC27A2

Transcription factor: ARGFX (arginine-fifty homeobox)
